GO term: intracellular sodium ion homeostasis
Species: Sus scrofa
Database: Gene Ontology annotations
Description: A homeostatic process involved in the maintenance of a steady state level of sodium ions within a cell.
Identifier: GO:0006883
Synonyms: cellular sodium ion homeostasis
Parent terms: is a intracellular monoatomic cation homeostasis; is a sodium ion homeostasis
Aspect: biological process
Evidence codes: IBA biological aspect of ancestor; IDA direct assay; IEA electronic annotation

Genes annotated directly (3):
- ATP1A1 (ATPase Na+/K+ transporting subunit alpha 1): involved in, IDA PMID:19542013; IEA; IBA
- ATP1B1 (ATPase Na+/K+ transporting subunit beta 1): involved in, IDA PMID:19542013; IBA; IEA
- ATP1B2 (ATPase Na+/K+ transporting subunit beta 2): involved in, IBA; IEA

Genes annotated directly: involved in, IBA (8):
- ATP1A2 (ATPase Na+/K+ transporting subunit alpha 2)
- ATP12A (ATPase H+/K+ transporting non-gastric alpha2 subunit)
- ATP1A4 (ATPase Na+/K+ transporting subunit alpha 4)
- ATP4B (ATPase H+/K+ transporting subunit beta)
- A0A287AXL4
- ATP1A3 (ATPase Na+/K+ transporting subunit alpha 3)
- ATP1B3 (ATPase Na+/K+ transporting subunit beta 3)
- ATP4A (ATPase H+/K+ transporting subunit alpha)

Genes annotated directly: involved in, IEA (6):
SCNN1A, SCNN1B, SCNN1G, SLC8A1, SLC9A1, SLC9A3

Complexes and other annotated entities (1):
- Sodium:potassium-exchanging ATPase complex, FXYD2 variant: involved in, IDA PMID:19542013
